activin responsive factor complex
Rattus norvegicus, Gene Ontology annotations

A transcriptionally active complex that binds to an activin response element (ARE) in the promoter of target genes, and is composed of two SMAD2 proteins, one SMAD4 protein and a Forkhead activin signal transducer (FAST) transcription factor.

Identifier: GO:0032444
Synonyms: ARF complex
Parent terms: is a RNA polymerase II transcription regulator complex
Aspect: cellular component
Evidence codes: IBA biological aspect of ancestor; IEA electronic annotation; ISO sequence orthology

Genes annotated directly (3):
- Foxh1 (forkhead box H1): part of, IBA; IEA; ISO
- Smad2 (SMAD family member 2): part of, ISO
- Smad4 (SMAD family member 4): part of, IEA; ISO
